GO0072357 ptw pp1 phosphatase complex
Homo sapiens, miEAA, miRWalk GO mature

microRNAs (29):
- hsa-let-7e-5p
- hsa-miR-10a-5p
- hsa-miR-125b-5p
- hsa-miR-15b-5p
- hsa-miR-16-5p
- hsa-miR-17-5p
- hsa-miR-185-5p
- hsa-miR-18a-5p
- hsa-miR-1914-3p
- hsa-miR-192-5p
- hsa-miR-215-5p
- hsa-miR-23b-3p
- hsa-miR-26a-5p
- hsa-miR-26b-5p
- hsa-miR-30a-3p
- hsa-miR-30a-5p
- hsa-miR-30c-5p
- hsa-miR-324-3p
- hsa-miR-335-5p
- hsa-miR-34a-5p
- hsa-miR-505-3p
- hsa-miR-615-3p
- hsa-miR-744-5p
- hsa-miR-769-5p
- hsa-miR-92a-3p
- hsa-miR-92b-3p
- hsa-miR-93-3p
- hsa-miR-940
- hsa-miR-96-5p
